Cellular Senescence
Homo sapiens, Harmonizome dataset Reactome Pathways 2024

A cell aging process stimulated in response to cellular stress, whereby normal cells lose the ability to divide through irreversible cell cycle arrest. (Gene Ontology, GO_0090398)

Link: https://reactome.org/PathwayBrowser/#/R-HSA-2559583
Set type: pathway
Association: protein-pathway associations from curated pathways
Measurement: association by literature curation

Genes (164):
ACD, AGO1, AGO3, AGO4, ANAPC1, ANAPC10, ANAPC11, ANAPC15, ANAPC16, ANAPC2, ANAPC4, ANAPC5, ANAPC7, ASF1A, ATM, BMI1, CABIN1, CBX2, CBX4, CBX6, CBX8, CCNA1, CCNA2, CCNE1, CCNE2,
CDC16, CDC23, CDC26, CDC27, CDK2, CDK4, CDK6, CDKN1A, CDKN1B, CDKN2A, CDKN2B, CDKN2C, CDKN2D, CEBPB, CXCL8, E2F1, E2F2, E2F3, EED, EHMT1, EHMT2, EP400, ERF, ETS1, ETS2,
EZH2, FOS, FZR1, H1-0, H1-1, H1-2, H1-3, H1-4, H1-5, H2AB1, H2AC14, H2AC18, H2AC20, H2AC4, H2AC6, H2AC7, H2AJ, H2AX, H2AZ2, H2BC1, H2BC11, H2BC12, H2BC12L, H2BC13, H2BC14,
H2BC15, H2BC17, H2BC21, H2BC26, H2BC3, H2BC4, H2BC5, H2BC9, H3-3A, H3-4, H3C15, H3C8, H4C1, HIRA, HMGA1, HMGA2, ID1, IFNB1, IGFBP7, IL1A, IL6, JUN, KAT5, KDM6B, LMNB1,
MAP2K3, MAP2K4, MAP2K6, MAP2K7, MAP3K5, MAP4K4, MAPK1, MAPK10, MAPK11, MAPK14, MAPK3, MAPK7, MAPK8, MAPK9, MAPKAPK2, MAPKAPK3, MAPKAPK5, MDM2, MDM4, MINK1, MOV10, MRE11, NBN, NFKB1, PHC1,
PHC2, PHC3, POT1, RAD50, RB1, RBBP4, RBBP7, RELA, RING1, RNF2, RPS27A, RPS6KA1, RPS6KA2, RPS6KA3, SCMH1, SP1, STAT3, SUZ12, TERF1, TERF2, TERF2IP, TFDP1, TFDP2, TINF2, TNIK,
TNRC6A, TNRC6B, TNRC6C, TP53, TXN, UBA52, UBB, UBC, UBE2C, UBE2D1, UBE2E1, UBE2S, UBN1, VENTX
